Phenotype: lethal (part 9 of 15)
Species: Drosophila melanogaster
Database: FlyBase phenotype annotations (phenotypic class, or the anatomical structure affected)
Description: A phenotype of a population that is the death of all animals in that population at some stage or stages prior to becoming a mature adult, where mature is defined as after adult stage A3 (FBdv:00006012).
Identifier: FBcv:0000351
Parent terms: is a increased mortality during development
Child terms with annotated genes: lethal - all die before end of P-stage (2703)
Aspect: phenotypic class
Further genes annotated only to more specific terms: 1184

Genes whose perturbation gives this phenotype, continued:
- Smg6: Smg6<70e> PMID:22740637; Smg6<52a> PMID:22740637; Smg6<21a> PMID:22740637
- Nipped-B (Nipped-B): Nipped-B<L5> PMID:20382826; Nipped-B<k13422a> (recessive); Nipped-B<k13422a> (recessive) PMID:10471706; 12 more
- l(2)39Ad: l(2)39Ad<N384> PMID:17249097; l(2)39Ad<L490> PMID:17249097; l(2)39Ad<B213> PMID:17249097; 1 more
- l(3)S059508: l(3)S059508<S059508> (recessive) PMID:9409831
- Fpgs1: Fpgs1<PG44> (recessive) PMID:11744370
- l(2)23Ab: l(2)23Ab<55.6> PMID:8001779; l(2)23Ab<56.1> PMID:8001779; l(2)23Ab<D31> PMID:8001779; 2 more
- l(2)SH2184: l(2)SH2184<SH2184> (recessive)
- l(1)16Fa: l(1)16Fa<254> (non-rescuable maternal effect, recessive) PMID:2116353; l(1)16Fa<2> (non-rescuable maternal effect, recessive) PMID:2116353; l(1)16Fa<1> (non-rescuable maternal effect, recessive) PMID:2116353
- CrebA: CrebA<wR84> (recessive) PMID:9178009; CrebA<rR9> (recessive) PMID:9178009; CrebA<03576> (recessive) PMID:9178009; 6 more
- CkIIbeta (Casein kinase II beta subunit): CkIIβ<mbuΔA26-2L> PMID:16530986; CkIIβ<mbuΔA26-2L> (recessive) PMID:12406573
- su(Hw): su(Hw)<GAL4BD.hs> (heat sensitive) PMID:15653628; su(Hw)<e7> (recessive) PMID:7916729
- l(3)S072912: l(3)S072912<S072912> (recessive) PMID:9409831
- Mekk1: Mekk1<Ur36> (conditional) PMID:11574474
- 14-3-3zeta: 14-3-3ζ<P1188> PMID:19665025; 14-3-3ζ<P1375> PMID:11606630; 14-3-3ζ<P1188> PMID:11606630; 10 more
- uncl: uncl<10> (larval stage, recessive) PMID:2499511; uncl<M121> (recessive) PMID:6415474; uncl<3> (recessive) PMID:97511; 7 more
- l(1)7Dh: l(1)7Dh<2> (recessive) PMID:2499512
- Hr51: Hr51<LL04325> PMID:22921367
- l(3)71CDc: l(3)71CDc<E81> (recessive); l(3)71CDc<E7> (recessive)
- Rfx: Rfx<MI00053> PMID:21985007; Rfx<MI00053>
- skd: skd<1> (recessive) PMID:3141923; skd<CB02029> PMID:17194782; skd<L7062> (recessive) PMID:10471706; 4 more
- cora: cora<11> (recessive) PMID:9843584; cora<7> (recessive) PMID:9843584; cora<8> (recessive) PMID:9843584; 6 more
- l(1)10Bg: l(1)10Bg<1>
- l(2)37CDc: l(2)37CDc<E151> (recessive) PMID:826448
- l(2)SH0155: l(2)SH0155<SH0155> (recessive)
- l(2)SH0475: l(2)SH0475<SH0475> (recessive)
- l(3)S028206b: l(3)S028206b<S028206b> (recessive) PMID:9409831
- l(2)SH1631: l(2)SH1631<SH1631> (recessive)
- l(1)TK222 (lethal (1) TK222): l(1)TK222<1> (recessive) PMID:1516819
- mtd: mtd<CA07520> PMID:17194782; mtd<3>; mtd<5> (recessive); 12 more
- E(lt[v])335: E(lt<v>)335<335> (recessive) PMID:9796098
- slbo: slbo<e7b> (recessive) PMID:7851798; slbo<e7b> (recessive) PMID:1394432; slbo<5D4> (recessive) PMID:10101121
- kuz: kuz<k09934> (recessive) PMID:10471706; kuz<k09934> (recessive); kuz<CB02000> PMID:17194782; 11 more
- Catsup: Catsup<21> (recessive) PMID:10471719; Catsup<ts1> (recessive, heat sensitive) PMID:10471719; Catsup<cs1> (recessive, cold sensitive) PMID:10471719; 33 more
- l(3)S063913b: l(3)S063913b<S063913b> (recessive) PMID:9409831
- l(1)G0392: l(1)G0392<G0392> (larval stage); l(1)G0392<G0392> (recessive); l(1)G0392<G0392> (prepupal stage)
- l(3)S093411: l(3)S093411<S093411> (recessive) PMID:9409831; l(3)S093411<S093411> (recessive)
- Rpt3: Rpt3<G0052> (recessive)
- fl338 (fl338): fl338<1> (female)
- l(3)L2290: l(3)L2290<L2290> (recessive)
- l(2)NC148: l(2)NC148<NC148> (recessive)
- idc: idc<08> (recessive)
- l(2)SH2164: l(2)SH2164<SH2164> (recessive)
- S(CycE[JP])2.6: S(CycE<JP>)2.6<E3S18> (recessive) PMID:15454540; S(CycE<JP>)2.6<E3S31> (recessive) PMID:15454540; S(CycE<JP>)2.6<65S4> (recessive) PMID:15454540; 7 more
- l(2)SH1819: l(2)SH1819<SH1819> (recessive)
- fs(1)M57: fs(1)M57<1> (maternal effect); fs(1)M57<2> (maternal effect); fs(1)M57<3> (maternal effect); 1 more
- l(1)G0442: l(1)G0442<G0442> (recessive)
- l(3)rK315: l(3)rK315<rK315> (recessive)
- PdL73A1: PdL73A1<PdL73A1> (recessive) PMID:11454765
- l(1)TK104: l(1)TK104<1> (recessive) PMID:1516819
- l(2)44Fr: l(2)44Fr<ZG1.5> (recessive) PMID:10859168
- l(1)TK310: l(1)TK310<1> (recessive) PMID:1516819
- l(2)k07525: l(2)k07525<k07525> (recessive)
- l(3)S112110: l(3)S112110<S112110> (recessive); l(3)S112110<S112110> (recessive) PMID:9409831
- l(2)W2: l(2)W2<unspecified> (recessive) PMID:10498683
- E(zip)18-5: E(zip)18-5<18-5> (recessive) PMID:14668391
- LA00287: LA00287<LA00287> (recessive)
- RpS6: RpS6<hen1> (recessive) PMID:8384310; RpS6<WG1288> (recessive) PMID:8384310; RpS6<air8>
- l(1)9Ff: l(1)9Ff<1>
- l(3)05088: l(3)05088<05088> (recessive); l(3)05088<05088> (recessive) PMID:10471706
- gl(2L)50-27: gl(2L)50-27<2L-50-27> (recessive); gl(2L)50-27<2L-50-27> (embryonic stage, germline clone, non-rescuable maternal effect, recessive)
- l(2)37CDf: l(2)37CDf<E27> (recessive) PMID:826448
- l(3)S104103: l(3)S104103<S104103> (recessive)
- HSPC300: HSPC300<Δ54.3> (pupal stage, recessive) PMID:17894861; HSPC300<Δ54.3> (embryonic stage, maternal effect, recessive) PMID:17894861
- l(1)G0078: l(1)G0078<G0078> (recessive)
- mRpL4: mRpL4<k14608> (recessive) PMID:10471706; mRpL4<unspecified> (recessive) PMID:2123463; mRpL4<k14608> (recessive)
- l(3)89Ek: l(3)89Ek<M263> (recessive); l(3)89Ek<M163> (recessive); l(3)89Ek<M279> (recessive)
- l(1)G0449: l(1)G0449<G0449> (recessive)
- apolpp: apolpp<J> PMID:39804955; apolpp<B> PMID:39804955
- mats: mats<e17> PMID:18472003; mats<e235> PMID:18472003; mats<e03077> PMID:15975907; 1 more
- l(3)R78: l(3)R78<1> (recessive) PMID:825718
- PolG2: PolG2<1> (recessive) PMID:115744; PolG2<1> (recessive); PolG2<2> (recessive) PMID:115744
- l(2)SH1459: l(2)SH1459<SH1459> (recessive)
- 2L4449: 2L4449<2L4449> (recessive) PMID:17603107
- E(br)420: E(br)420<Ebr420> (larval stage, recessive) PMID:14668390; E(br)420<Ebr420> (embryonic stage, recessive) PMID:14668390
- Gp210: Gp210<MI00315> PMID:25824290
- cic: cic<fet-U6> (larval stage, recessive) PMID:11714680; cic<1> (non-rescuable maternal effect, recessive) PMID:10652276; cic<fet-U6> (embryonic stage, germline clone, maternal effect, recessive) PMID:11714680; 10 more
- kz: kz<5>; kz<24> (recessive) PMID:813108; kz<24> (recessive); 55 more
- IscU: IscU<115> (recessive) PMID:25204651
- bai: bai<3R-54-20> (embryonic stage, germline clone, maternal effect, recessive) PMID:15166158; bai<1> PMID:22554671; bai<1> (maternal effect) PMID:15327786; 1 more
- l(2)49Fa: l(2)49Fa<3> (recessive) PMID:3143621; l(2)49Fa<10> (recessive) PMID:3143621; l(2)49Fa<2> (recessive) PMID:3143621; 7 more
- ND-PDSW: ND-PDSW<k10101> (recessive); ND-PDSW<k10101> (recessive) PMID:10471706
- l(1)TK226 (lethal (1) TK226): l(1)TK226<1> (recessive) PMID:1516819
- l(1)ESHS47: l(1)ESHS47<1> (recessive) PMID:3923338
- CG6650: CG6650<S067006> (recessive)
- EK2-7: EK2-7<unspecified> (recessive) PMID:11063697
- mEFTu1: mEFTu1<L4569> (recessive) PMID:10471706; mEFTu1<34> (recessive) PMID:17403774; mEFTu1<L4569> (recessive) PMID:14602676; 1 more
- l(1)em2: l(1)em2<em16> (recessive) PMID:10791978; l(1)em2<em2> (recessive) PMID:10791978; l(1)em2<em13> (recessive) PMID:10791978
- l(3)87Eh: l(3)87Eh<1>
- l(3)L3D: l(3)L3D<L3D> (recessive)
- l(3)97Db: l(3)97Db<155> (recessive) PMID:8247539; l(3)97Db<tk3> (recessive)
- Su(Mir)2: Su(Mir)2<1E3-5> PMID:21625003
- RfC4: RfC4<B6> (recessive); RfC4<A18> (recessive); RfC4<Scim> (recessive) PMID:11290718
- nolo: nolo<GSG1802-2> PMID:18202369
- CG30178: CG30178<P(29)> (recessive) PMID:10993678
- l(1)5DEa: l(1)5DEa<10-153-1> (recessive); l(1)5DEa<8-145> (recessive)
- l(1)G0313: l(1)G0313<G0313> (pupal stage); l(1)G0313<G0313> (pharate adult stage)
- l(2)39ADe (lethal (2) 39ADe): l(2)39ADe<N6> PMID:17249097
- l(1)2Ae (lethal (1) 2Ae): l(1)2Ae<10>
- l(3)S125815: l(3)S125815<S125815> (recessive); l(3)S125815<S125815> (recessive) PMID:9409831
- Ubx: Ubx<A> (recessive); Ubx<MX6> PMID:1396564; Ubx<C1> (recessive) PMID:16453832; 17 more
- l(2)03105: l(2)03105<k16702> (recessive); l(2)03105<03105> (recessive)
- l(3)S088113: l(3)S088113<S088113> (recessive) PMID:9409831
- l(2)k05614: l(2)k05614<k05614> (recessive); l(2)k05614<k05614> (recessive) PMID:10471706
- l(2)SH0527: l(2)SH0527<SH0527> (recessive)
- Iml1: Iml1<1> (recessive) PMID:27672113
- l(3)ry98: l(3)ry98<1> (recessive) PMID:1849859
- shakB: shakB<22> (recessive) PMID:7601305; shakB<22> (recessive) PMID:7892218; shakB<24> (recessive) PMID:7892218; 21 more
- l(2)k04207: l(2)k04207<k04207> (recessive) PMID:9491068
- l(1)TK112: l(1)TK112<1> (recessive) PMID:1516819
- anne (anne boleyn): anne<E> PMID:39804955; anne<B> PMID:39804955; anne<D> PMID:39804955
- l(2)SH1912: l(2)SH1912<SH1912> (recessive)
- dlp: dlp<A187> (recessive) PMID:22383891; dlp<MH20> (recessive) PMID:18477454; dlp<MH20> PMID:25731175; 3 more
- l(3)S104913b: l(3)S104913b<S104913b> (recessive) PMID:9409831; l(3)S104913b<S104913b> (recessive)
- l(2)SH0875: l(2)SH0875<SH0875> (recessive)
- l(3)j1D5: l(3)j1D5<j1D5> (recessive); l(3)j1D5<j1D5> (recessive) PMID:10471706
- frc: frc<L6750> (recessive); frc<S070006> (recessive); frc<j2E3> (recessive); 13 more
- l(2)05095a: l(2)05095a<05095a> (recessive) PMID:10471706
- l(3)64Da: l(3)64Da<Bg64> (recessive) PMID:6418386
- l(2)SH0134: l(2)SH0134<SH0134> (recessive)
- l(2)01528: l(2)01528<01528> (recessive); l(2)01528<01528> (recessive) PMID:10471706; l(2)01528<k08613> (recessive) PMID:10471706; 2 more
- l(3)S048619a: l(3)S048619a<S048619a> (recessive) PMID:9409831
- l(1)ESHS20 (lethal (1) ESHS20): l(1)ESHS20<1> (recessive) PMID:3923338
- l(3)S059706: l(3)S059706<S059706> (recessive)
- Rho1: Rho1<E3.10> (recessive) PMID:9560399; Rho1<J3.8> (recessive) PMID:9560399; Rho1<k07903> (recessive) PMID:9153394; 5 more
- AGO1: AGO1<D743N> (recessive) PMID:22540035; AGO1<k16601> (recessive); AGO1<W894X> (recessive) PMID:22540035; 11 more
- l(2)k077: l(2)k077<k077> (recessive)
- l(3)S114709: l(3)S114709<S114709> (recessive)
- up: up<CD70> (male) PMID:32024695
- l(1)8Da: l(1)8Da<H128B> (recessive)
- l(2)SH0431: l(2)SH0431<SH0431> (recessive)
- Pgant35A: Pgant35A<4> (embryonic stage, maternal effect) PMID:17098739; Pgant35A<4> (recessive) PMID:10077620; Pgant35A<4> (recessive) PMID:115744; 7 more
- l(3)A42: l(3)A42<A42> (recessive) PMID:16749923
- me31B: me31B<k06607> (recessive) PMID:10471706; me31B<k06607> (recessive)
- l(2)SH1515: l(2)SH1515<SH1515> (recessive)
- l(1)N17: l(1)N17<1> (recessive)
- Akt: Akt<1> (recessive) PMID:16611817; Akt<2> (recessive) PMID:8807299; Akt<1> (recessive) PMID:8807299; 2 more
- Ddc: Ddc<23> (recessive); Ddc<7> (recessive, heat sensitive) PMID:7896095; Ddc<26> (recessive); 57 more
- l(2)k02705: l(2)k02705<k02705> (recessive) PMID:9491068
- sv: sv<F> PMID:39804955; sv<6> (recessive) PMID:10207150; sv<7> (recessive) PMID:10207150; 7 more
- l(2)SH1233: l(2)SH1233<SH1233> (recessive)
- l(3)S077301: l(3)S077301<S077301> (recessive) PMID:9409831
- l(3)S083705 (lethal (3) S083705): l(3)S083705<S083705> (recessive)
- Ns3: Ns3<G0431> (recessive); Ns3<G0431> (female, recessive) PMID:23436180; Ns3<t62>; 2 more
- l(2)25Ee: l(2)25Ee<3> (recessive) PMID:6414883; l(2)25Ee<1> (recessive) PMID:6414883; l(2)25Ee<2> (recessive) PMID:6414883; 1 more
- polo: polo<06089> (recessive) PMID:10471706; polo<06089> (recessive); polo<CC01326> PMID:17194782; 10 more
- l(2)SH0256: l(2)SH0256<SH0256> (recessive)
- l(3)96Ad (lethal (3) 96Ad): l(3)96Ad<291.3> (recessive) PMID:8889525
- Mtpbeta (Mitochondrial trifunctional protein beta subunit): Mtpβ<00628> (recessive); Mtpβ<k09828> (recessive)
- Elp6: Elp6<05137> (recessive) PMID:10471706; Elp6<S008131b> (recessive); Elp6<05137> (recessive)
- l(2)KC-C: l(2)KC-C<EMS69> (recessive); l(2)KC-C<EMS27> (recessive)
- l(2)Q1 (lethal (2) Q1): l(2)Q1<Q1> (recessive) PMID:10581287
- l(2)SH1473: l(2)SH1473<SH1473> (recessive)
- l(3)09402: l(3)09402<09402> (recessive) PMID:9584098
- l(3)S103710: l(3)S103710<S103710> (recessive); l(3)S103710<S103710> (recessive) PMID:9409831
- l(2)SH0404: l(2)SH0404<SH0404> (recessive)
- oho55DE (overgrown hematopoietic organs 55DE): oho55DE<k13104> (recessive) PMID:10471706; oho55DE<k13104> (recessive); oho55DE<k03007> PMID:8224829; 1 more
- l(1)5PP10 (lethal (1) 5PP10): l(1)5PP10<1> (recessive) PMID:2499512; l(1)5PP10<1> (germline clone, maternal effect, recessive) PMID:2499512
- l(3)05967: l(3)05967<06318> (recessive); l(3)05967<05967> (recessive) PMID:10471706; l(3)05967<06318> (recessive) PMID:10471706
- Nrx-1: Nrx-1<ΔPDZ-AT> PMID:39025931; Nrx-1<MI10278-TG4.1> PMID:39025931
- hep: hep<r51> (recessive) PMID:9312105; hep<rh31> (recessive) PMID:9312105; hep<G0107> (recessive); 12 more
- l(2)k07312b: l(2)k07312b<k07312b> (recessive)
- l(3)rH304: l(3)rH304<rH304> (recessive)
- Su(SuRaf1)A2-1: Su(SuRaf1)A2-1<A2-1> (recessive) PMID:9927462
- l(1)em1: l(1)em1<em14> (recessive) PMID:10791978; l(1)em1<em23> (recessive) PMID:10791978; l(1)em1<em1> (recessive) PMID:10791978; 1 more
- l(3)B27: l(3)B27<B27> (recessive) PMID:16749923; l(3)B27<H87> (recessive) PMID:16749923
- l(1)44: l(1)44<1> (recessive, heat sensitive) PMID:17246162
- eor: eor<27> (maternal effect) PMID:2499511; eor<27> (germline clone, maternal effect) PMID:2499511; eor<14-1> (recessive); 19 more
- l(1)U3: l(1)U3<1> (recessive) PMID:8382175
- l(2)38Db: l(2)38Db<52> (recessive) PMID:9649534
- Su(var)2-1: Su(var)2-1<215> (recessive) PMID:1541393; Su(var)2-1<215> (recessive); Su(var)2-1<ova-1> (male, recessive) PMID:30648969; 12 more
- Hph (HIF prolyl hydroxylase): Hph<02255> (larval stage) PMID:14960278; Hph<82Fe-1> (recessive); Hph<82Fe-2> (recessive); 4 more
- l(2)WO: l(2)WO<unspecified> (recessive)
- sva53: sva53<1> (maternal effect, recessive); sva53<1> (germline clone)
- EMC5: EMC5<G2> PMID:31263175
- l(1)G0382: l(1)G0382<G0382> (recessive)
- mst: mst<M204> (recessive) PMID:6415474; mst<2> (recessive); mst<2> (recessive) PMID:6408464; 11 more
- Vha14-1: Vha14-1<SH1248> (recessive); Vha14-1<SH1248> (embryonic stage) PMID:15855386; Vha14-1<SH1248> (first instar larval stage) PMID:15855386
- l(2)SH1663: l(2)SH1663<SH1663> (recessive)
- l(2)60A-I: l(2)60A-I<Al-4> (recessive); l(2)60A-I<Ax-3> (recessive)
- l(3)73Ab: l(3)73Ab<6> (recessive) PMID:2118870; l(3)73Ab<5> (recessive) PMID:2118870; l(3)73Ab<4> (recessive) PMID:2118870; 5 more
- Vhl: Vhl<1> (larval stage, recessive) PMID:20516215; Vhl<1> (embryonic stage, non-rescuable maternal effect, recessive) PMID:20516215
- Pgm1: Pgm1<LA00593> (recessive)
- cana: cana<k07716> (recessive); cana<k07716> (recessive) PMID:10471706
- CCT5: CCT5<k06005> (recessive); CCT5<k06005> (recessive) PMID:10471706; CCT5<06444> (recessive) PMID:10471706; 2 more
- sqz: sqz<02102> (recessive) PMID:10471706
- l(3)S009720: l(3)S009720<S009720> (recessive) PMID:9409831; l(3)S009720<S009720> (recessive)
- kni: kni<2FKE.eve> PMID:11518507
- Ptip: Ptip<c04574> (recessive) PMID:19429789
- l(3)93Ba (lethal (3) 93Ba): l(3)93Ba<5> (recessive) PMID:17246190; l(3)93Ba<6> (recessive) PMID:17246190; l(3)93Ba<1> (recessive) PMID:17246190; 3 more
- l(2)W10: l(2)W10<unspecified> (recessive) PMID:10498683
- gt: gt<e79> (recessive) PMID:4373306; gt<13z> PMID:6291042; gt<Q292> PMID:6291042; 11 more
- serp: serp<1> PMID:16049108
- fdl: fdl<k17040> (recessive); fdl<k17040> (recessive) PMID:10471706
- l(3)S128711: l(3)S128711<S128711> (recessive)
- pcx: pcx<6> (rescuable maternal effect); pcx<7> (rescuable maternal effect); pcx<9> (rescuable maternal effect); 6 more
- l(3)SH133: l(3)SH133<SH133> (recessive)
- l(1)3Aq: l(1)3Aq<1200D14> (recessive) PMID:1996129
- l(3)ry146: l(3)ry146<1> (recessive) PMID:1849859
- l(1)17: l(1)17<17> (recessive)
- l(2)38EFd: l(2)38EFd<15> (recessive) PMID:9649534; l(2)38EFd<04530> (recessive) PMID:10471706
- pll: pll<16> (maternal effect, recessive) PMID:8244004; pll<118> (maternal effect, recessive) PMID:8244004; pll<22> (maternal effect, recessive) PMID:8244004; 26 more
- l(2)40Fa: l(2)40Fa<1> PMID:6428976
- E(gl)2E: E(gl)2E<SC1> (recessive) PMID:8846898
- Su(tor)2-15: Su(tor)2-15<1> (recessive) PMID:8384582
- Mat89Ba: Mat89Ba<CC06135> PMID:17194782
- l(2)SH0408: l(2)SH0408<SH0408> (recessive)
- tna (tonalli): tna<rI075> (recessive) PMID:8798144; tna<S058302> (recessive); tna<L6731> (recessive); 1 more
- l(2)SH1811: l(2)SH1811<SH1811> (recessive)
- l(1)7Dg (lethal (1) 7Dg): l(1)7Dg<1> (recessive) PMID:2499512
- Prp40: Prp40<15.5> (recessive); Prp40<18.2> (recessive); Prp40<3.3> (recessive); 3 more
- mago: mago<93D> (recessive) PMID:20946982; mago<3> (recessive) PMID:9210377; mago<3> (recessive) PMID:8026338; 8 more
- swa (swallow): swa<6> (recessive) PMID:2444476; swa<3> (maternal effect); swa<4> (maternal effect); 4 more
- l(2)32e: l(2)32e<1> (recessive)
- Mod(var)E1178: Mod(var)E1178<E1178> (recessive) PMID:11901117
- 2L2775: 2L2775<2L2775> (recessive) PMID:17603108
- l(3)64Bd: l(3)64Bd<D24> (recessive) PMID:8208247; l(3)64Bd<E15> (recessive) PMID:8208247; l(3)64Bd<C398> (recessive) PMID:8208247
- l(3)S084101b: l(3)S084101b<S084101b> (recessive) PMID:9409831
- Su(SuRaf1)IV: Su(SuRaf1)IV<A7-2> (recessive) PMID:9927462; Su(SuRaf1)IV<4> (recessive) PMID:9927462
- CG7220: CG7220<1>
- l(2)31Ec: l(2)31Ec<unspecified> (recessive) PMID:8514131
- Fs(1)10A: Fs(1)10A<EH326> (maternal effect, recessive) PMID:8608920
- betaTub60D: βTub60D<1> (pupal stage, recessive) PMID:8660882; βTub60D<5> (pupal stage, recessive) PMID:8660882; βTub60D<sk> (pupal stage, recessive) PMID:8660882; 27 more
- l(2)k09216: l(2)k09216<k09216> (recessive)
- l(2)SH1667: l(2)SH1667<SH1667> (recessive)
- l(3)3450-J (lethal (3) 3450-J): l(3)3450-J<L1> (recessive)
- l(3)L1159: l(3)L1159<L1159> (recessive)
- l(3)S118602b: l(3)S118602b<S118602b> (recessive)
- M80-A32: M80-A32<M80-A32> PMID:11222137
- l(1)G0289: l(1)G0289<G0289> (recessive)
- l(2)27Dc: l(2)27Dc<1> PMID:2108904
- Csk: Csk<S030003> (recessive) PMID:15254235; Csk<S030003> (recessive); Csk<S030003> (recessive) PMID:9409831; 5 more
- l(2)SH0438: l(2)SH0438<SH0438> (recessive)
- l(3)00720: l(3)00720<00720> (recessive) PMID:10471706; l(3)00720<00720> (recessive)
- ER3-4 (ER3-4): ER3-4<XE-2178> (recessive) PMID:8722784; ER3-4<XE-2649> (recessive) PMID:8722784
- ValRS: ValRS<rI255> (recessive); ValRS<03531> (recessive) PMID:10471706; ValRS<k14804> (recessive) PMID:10471706; 4 more
- plph: plph<27N> (pupal stage, recessive) PMID:1551578; plph<2X> (maternal effect) PMID:1551578; plph<2X> (recessive) PMID:1551578; 4 more
- DCP1 (Decapping protein 1): DCP1<EY16846> (recessive) PMID:22540035; DCP1<b53> (embryonic stage, germline clone, maternal effect) PMID:16678775; DCP1<b53> (recessive) PMID:16678775
- CG6769: CG6769<PG3> (recessive) PMID:11744370
- l(3)S007403a: l(3)S007403a<S007403a> (recessive)
- l(2)SH1106: l(2)SH1106<SH1106> (recessive)
- l(3)03691: l(3)03691<03691> (recessive)
- Hr3: Hr3<R107G> (recessive) PMID:9342356; Hr3<51-10> (recessive) PMID:9342356; Hr3<TH31> (recessive); 14 more
- Bulli: Bulli<MI03821> PMID:32499409; Bulli<f03412> PMID:32499409
- omd (oocyte maintenance defects): omd<CB05694> PMID:17194782
- RabX1 (RabX1): RabX1<k06908> (recessive) PMID:7789767; RabX1<k06908> (recessive) PMID:10471706
- l(3)j4E6: l(3)j4E6<j4E6> (recessive) PMID:10471706; l(3)j4E6<j4E6> (recessive)
- amon: amon<Q507sa> (recessive) PMID:12586710; amon<C254Y> (recessive) PMID:12586710; amon<G473R> (recessive) PMID:12586710; 6 more
- l(3)S028705b: l(3)S028705b<S028705b> (recessive) PMID:9409831
- l(2)SH1121: l(2)SH1121<SH1121> (recessive)
- l(2)59ABb: l(2)59ABb<02-03> (recessive) PMID:9790593; l(2)59ABb<30-04> (recessive) PMID:9790593; l(2)59ABb<02-12> (recessive) PMID:9790593; 4 more
- l(2)SH1580: l(2)SH1580<SH1580> (recessive)
- slpr: slpr<921> (embryonic stage, recessive, rescuable maternal effect) PMID:11825878; slpr<BS06> PMID:22848763; slpr<BS06> PMID:19064708; 4 more
- l(1)G0280: l(1)G0280<G0280> (recessive)
- l(2)SH1971: l(2)SH1971<SH1971> (recessive)
- l(2)k01015: l(2)k01015<k01015> (recessive)
- Tlk: Tlk<PL56#2> (recessive) PMID:11744370; Tlk<G0054> (larval stage, recessive) PMID:14561777; Tlk<G0054> (germline clone, male limited) PMID:14561777; 4 more
- l(3)S103408: l(3)S103408<S103408> (recessive)
- l(3)S002237: l(3)S002237<S002237> PMID:16143620
- l(2)SH1985: l(2)SH1985<SH1985> (recessive)
- geminin: geminin<k14019> (recessive) PMID:9491068; geminin<k03202b> (recessive) PMID:11641279; geminin<k14019> (recessive) PMID:11641279; 2 more
- Zasp66: Zasp66<CC00858> PMID:17194782
- l(3)S090411b: l(3)S090411b<S090411b> (recessive) PMID:9409831
- l(3)S043005a: l(3)S043005a<S043005a> (recessive) PMID:9409831
- l(3)S039606b: l(3)S039606b<S039606b> (recessive) PMID:9409831
- l(2)SH0309: l(2)SH0309<SH0309> (recessive)
- hry::brk: hry::brk<RDmutCG.hb> (female) PMID:11598015; hry::brk<RD.hb> (female) PMID:11598015
- l(3)S022348: l(3)S022348<S022348> (recessive); l(3)S022348<S022348> (recessive) PMID:9409831
- ptg: ptg<VAM201> (recessive) PMID:2499512
- l(3)j15E7: l(3)j15E7<j15E7> (recessive)
- Mondo: Mondo<YD1036> (recessive)
- CycB3: CycB3<L6540> (recessive) PMID:10471706; CycB3<CB02981> PMID:17194782
- cin: cin<11-1239> (rescuable maternal effect); cin<G0142> (recessive); cin<1> (maternal effect)
- l(1)19Cb: l(1)19Cb<1> (recessive) PMID:6408464
- l(3)10621: l(3)10621<10621> (recessive) PMID:10471706
- gpp: gpp<CB03567> PMID:17194782; gpp<Q210X> (recessive) PMID:22540035; gpp<03342> (recessive); 5 more
- BaraB: BaraB<LC4> (recessive) PMID:35714143
- l(2)k09923: l(2)k09923<k09240> (recessive) PMID:9491068; l(2)k09923<k09239> (recessive); l(2)k09923<k09847> (recessive); 3 more
- l(3)06264: l(3)06264<06264> (recessive) PMID:10471706
- Dph5: Dph5<L4910> (recessive); Dph5<L4910> (recessive) PMID:10471706
- l(3)S130008b: l(3)S130008b<S130008b> (recessive) PMID:9409831
- Tm1: Tm1<S130510> (recessive); Tm1<s2958> (recessive); Tm1<02299> (recessive) PMID:9584098; 12 more
- Sara: Sara<12> (larval stage, recessive) PMID:17110576; Sara<12> (pupal stage, recessive) PMID:17110576; Sara<12> (embryonic stage, recessive, rescuable maternal effect) PMID:17110576
- l(2)k06113: l(2)k06113<k08034> (recessive) PMID:10471706; l(2)k06113<k08034> (recessive); l(2)k06113<k06113> (recessive) PMID:10471706; 1 more
- l(3)neo14: l(3)neo14<1> (recessive) PMID:2830671
- Brf: Brf<c07161> (recessive) PMID:18855900
- l(1)G0166: l(1)G0166<G0166> (recessive)
- l(2)56Da (lethal (2) 56Da): l(2)56Da<GMroX1> (recessive) PMID:10481915
- Efr: Efr<1> (recessive) PMID:19948734; Efr<2> (recessive) PMID:19948734; Efr<PL76> (recessive) PMID:11744370
- l(2)PC4-D: l(2)PC4-D<202> (recessive); l(2)PC4-D<419> (recessive); l(2)PC4-D<414> (recessive)
- l(2)SH0343: l(2)SH0343<SH0343> (recessive)
- 2L3918: 2L3918<2L3918> (recessive) PMID:17603107
- l(3)S068609: l(3)S068609<S068609> (recessive)
- l(2)k06106 (lethal (2) k06106): l(2)k06106<k06106> (recessive) PMID:9491068
- Prp16: Prp16<G0028> (prepupal stage); Prp16<G0308> (prepupal stage); Prp16<G0305> (prepupal stage); 25 more
- Rrp6: Rrp6<f07001> (recessive) PMID:18765642
- Stip1: Stip1<k00616> (recessive)
- kiwi (kiwi): kiwi<unspecified> (recessive) PMID:9136017; kiwi<2R-3> (recessive) PMID:9136017
- l(1)ESHS22: l(1)ESHS22<1> (recessive) PMID:3923338
- E(var)100C-F: E(var)100C-F<E45> (recessive) PMID:3146523
- l(1)adl1: l(1)adl1<ts1> (pupal stage, heat sensitive); l(1)adl1<ts1> (embryonic stage, heat sensitive); l(1)adl1<ts1> (adult stage, heat sensitive); 2 more
- Hsf: Hsf<03091> (recessive) PMID:10471706; Hsf<03091> (recessive)
- l(2)SH0184: l(2)SH0184<SH0184> (recessive)
- l(1)L25.7: l(1)L25.7<L25.7> (recessive) PMID:1379333
- l(3)77Ea: l(3)77Ea<1> (recessive) PMID:1655566
- l(2)SH0549: l(2)SH0549<SH0549> (recessive)
- 2L2648: 2L2648<2L2648> (recessive) PMID:17603107
- l(3)84Fd: l(3)84Fd<2> PMID:1901816; l(3)84Fd<3> PMID:1901816; l(3)84Fd<1> PMID:1901816
- Pfd: Pfd<1> (recessive)
- l(3)SH144: l(3)SH144<SH144> (recessive)
- E(sev)3D: E(sev)3D<e0Q> (recessive) PMID:1934068
- l(3)8B: l(3)8B<8B> (recessive) PMID:12324940
- l(3)S103505b: l(3)S103505b<S103505b> (recessive) PMID:9409831; l(3)S103505b<S103505b> (recessive)
- Apc2: Apc2<ΔS> (maternal effect, recessive, heat sensitive); Apc2<ΔS> (recessive, rescuable maternal effect, heat sensitive) PMID:10491393; Apc2<d40> (maternal effect, recessive)
- l(2)30ABa: l(2)30ABa<1> PMID:29066472
- l(2)36Ba: l(2)36Ba<01433> (recessive); l(2)36Ba<01433> (recessive) PMID:10471706
- CG13920: CG13920<CC01646> PMID:17194782
- l(2)SH0353: l(2)SH0353<SH0353> (recessive)
- l(3)rL061: l(3)rL061<rL061> (recessive) PMID:10471706; l(3)rL061<rL061> (recessive) PMID:8798144
- Rcd5: Rcd5<rG166> (recessive) PMID:10471706; Rcd5<rG166> (recessive)
- l(2)46Di: l(2)46Di<unspecified> PMID:11810242
- l(1)91-3: l(1)91-3<MR> (recessive) PMID:6815525
- l(2)SH0921: l(2)SH0921<SH0921> (recessive)
- HipHop (HP1-HOAP-interacting protein): HipHop<1> (recessive) PMID:2830671; HipHop<1> (recessive) PMID:10471706
- chic: chic<139> (recessive) PMID:7600952; chic<01320> (dominant, maternal effect) PMID:8681792; chic<k02707> (recessive) PMID:9491068; 14 more
- EMC1: EMC1<1> PMID:31263175; EMC1<655G> PMID:25715730
- l(3)S086102b: l(3)S086102b<S086102b> (recessive) PMID:9409831
- l(3)S132209b: l(3)S132209b<S132209b> (recessive) PMID:9409831
- Mod(var)1200: Mod(var)1200<1200> (recessive) PMID:11901117
- l(2)32Ad: l(2)32Ad<unspecified> (recessive) PMID:8514131
- Dhpr: Dhpr<17-4> (recessive) PMID:31555733
- CSN5: CSN5<L4032> (recessive, heat sensitive) PMID:12397113; CSN5<3> (recessive) PMID:10531038; CSN5<quo-3> (recessive) PMID:15735686; 13 more
- Manf: Manf<Δ96> (larval stage, recessive) PMID:19164766; Manf<Δ96> (embryonic stage, maternal effect, recessive) PMID:19164766; Manf<Δ1151> (recessive); 2 more
- l(1)L17: l(1)L17<1> (recessive)
- Der-1 (Derlin-1): Der-1<SH1964> (recessive)
- bur: bur<k07130> PMID:15749019; bur<k07130> (recessive) PMID:10471706; bur<k07130> (recessive); 4 more
- l(1)L11: l(1)L11<1> (recessive)
- l(3)64Ba: l(3)64Ba<A251> (recessive) PMID:8208247
- SMC6: SMC6<jnj-X1> (conditional) PMID:23555814
- l(3)IIIb: l(3)IIIb<III> (recessive)
- l(2)k07332: l(2)k07332<k07332> (recessive)
- l(2)k02501: l(2)k02501<k02501> (recessive)
- RpS24 (Ribosomal protein S24): RpS24<SH2053> (recessive)
- rasp: rasp<9B15> (germline clone, recessive) PMID:11861468; rasp<7F21> (germline clone, recessive) PMID:11861468; rasp<S050006a> (embryonic stage, maternal effect, recessive) PMID:11486055; 1 more
- Su(SuRaf1)1: Su(SuRaf1)1<1> (recessive) PMID:9927462
- pbl: pbl<09645> (recessive); pbl<09645> (recessive) PMID:10471706; pbl<3> PMID:38688282; 4 more
- l(1)ESHS44: l(1)ESHS44<1> (recessive) PMID:3923338
- l(3)L4092: l(3)L4092<L4092> (recessive) PMID:10471706; l(3)L4092<L4092> (recessive); l(3)L4092<L4091> (recessive) PMID:10471706
- jbug (jitterbug): jbug<30-15> (recessive) PMID:9790593; jbug<V50> (recessive) PMID:9755209; jbug<KM47C2> (recessive) PMID:9790593; 2 more
- SREBP: SREBP<Z6151> PMID:23409089; SREBP<189> PMID:19015545; SREBP<52> (recessive) PMID:12618403; 3 more
- emc: emc<AP6> (somatic clone) PMID:22078884; emc<S009426> (recessive); emc<S009426> (recessive) PMID:9409831; 16 more
- l(3)SH035: l(3)SH035<SH035> (recessive)
- sals: sals<f07849> (recessive) PMID:38198522
- l(2)31Ep (lethal (2) 31Ep): l(2)31Ep<unspecified> (recessive) PMID:8514131
- l(3)S028310: l(3)S028310<S028310> (recessive); l(3)S028310<S028310> (recessive) PMID:9409831
- klg: klg<rN712> (recessive); klg<E226> (recessive) PMID:9043060; klg<e0Q> (recessive); 1 more
- l(3)R73: l(3)R73<1> (recessive) PMID:825718
- l(2)k09848: l(2)k09848<k09848> (recessive) PMID:10471706; l(2)k09848<k09848> (recessive)
- l(3)neo55: l(3)neo55<1> (recessive) PMID:2830671
- l(3)S092302: l(3)S092302<S092302> (recessive) PMID:9409831
- l(3)psg27: l(3)psg27<psg27> (recessive) PMID:24170736
- l(1)G0113: l(1)G0113<G0113> (recessive)
- l(1)B6.1 (lethal (1) B6.1): l(1)B6.1<B6.1> (recessive) PMID:1379333
- l(2)PJ20: l(2)PJ20<PJ20> (recessive) PMID:10666446
- Klp3A: Klp3A<5> (maternal effect); Klp3A<4> (maternal effect); Klp3A<3> (maternal effect); 3 more
- Galt: Galt<Δ1V2> (chemical conditional, recessive) PMID:20519569
- l(3)SH129: l(3)SH129<SH129> (recessive)
- mam: mam<07470> (recessive); mam<rH755> (recessive); mam<eAO1> (recessive) PMID:8913755; 27 more
- RanBPM: RanBPM<k05201> (recessive) PMID:10471706; RanBPM<k05201> (recessive); RanBPM<ΔN> (temperature conditional) PMID:18762575; 1 more
- l(3)CG2: l(3)CG2<2> (recessive) PMID:12137948
- Sh: Sh<Con> (recessive)
- l(2)46Ed: l(2)46Ed<k16104> (recessive); l(2)46Ed<k16104> (recessive) PMID:10471706
- Smr: Smr<PL6> PMID:23213409; Smr<G0060> (recessive); Smr<G0361> (recessive); 5 more
- l(3)84Dd: l(3)84Dd<1> PMID:1901816
- l(3)j6B4: l(3)j6B4<j6B4> (recessive)
- E(spl)m8-HLH: E(spl)m8-HLH<r26> PMID:1638995; E(spl)m8-HLH<r10> PMID:17246426; E(spl)m8-HLH<r21> (neurogenic phenotype) PMID:1638995; 11 more
- fkh: fkh<M212> (recessive); fkh<M25> (recessive); fkh<M213> (recessive); 3 more
- l(3)09291: l(3)09291<09291> (recessive) PMID:10471706
- l(2)k02802: l(2)k02802<k02802> (recessive)
- mer-on-3: mer-on-3<14> (recessive) PMID:9283598
- l(3)84Fm: l(3)84Fm<2> PMID:1901816; l(3)84Fm<1> PMID:1901816; l(3)84Fm<3> PMID:1901816
- CG2747: Heatr5<1> PMID:37872872
- l(2)10521: l(2)10521<10521> (recessive)
- l(3)06734: l(3)06734<06734> (recessive) PMID:10471706
- l(2)SH2134: l(2)SH2134<SH2134> (recessive)
- Eip63E (Ecdysone-induced protein 63E): Eip63E<15> PMID:10772789; Eip63E<29> PMID:10772789; Eip63E<33> PMID:10772789; 1 more
- l(1)3Ak: l(1)3Ak<DCE-7> (recessive) PMID:1996129; l(1)3Ak<1200D15a> (recessive) PMID:1996129; l(1)3Ak<DCE-4> (recessive) PMID:1996129
- l(2)k08046: l(2)k08046<k08046> (recessive)
- l(2)SH1297: l(2)SH1297<SH1297> (recessive)
- ArgRS: ArgRS<18B1> (male) PMID:34660574; ArgRS<6B1> (male) PMID:34660574
- l(1)3Bc: l(1)3Bc<5> (recessive) PMID:4373306; l(1)3Bc<3> (recessive) PMID:4624778; l(1)3Bc<3> (recessive) PMID:166020; 22 more
- l(2)SH1612: l(2)SH1612<SH1612> (recessive)
- l(3)S001405: l(3)S001405<S001405> (recessive)
- Bka (Bekka): Bka<02695> (recessive) PMID:10471706; Bka<02695> (recessive)
- l(2)W16: l(2)W16<unspecified> (recessive) PMID:10498683
- l(2)SH0362: l(2)SH0362<SH0362> (recessive)
- Vha100-4: Vha100-4<D4> PMID:32754202
- 2L3189: 2L3189<2L3189> (recessive) PMID:17603108
- par-1: par-1<27C1> (recessive) PMID:10101121; par-1<W3> (recessive) PMID:10830165; par-1<Δ-16> (recessive) PMID:11231123; 2 more
- soba: soba<2> (recessive) PMID:2118870; soba<3> (recessive) PMID:2118870; soba<1> (recessive) PMID:2118870
- Bin1: Bin1<R7-18> (heat sensitive) PMID:15649476; Bin1<R7-18> (heat sensitive); Bin1<R7-18> (maternal effect) PMID:15649476; 2 more
- Surf4: Surf4<CC01684> PMID:17194782
- l(2)SH0827: l(2)SH0827<SH0827> (recessive)
- fragile-locus-A: fragile-locus-A<92> (maternal effect) PMID:12871909
- lilli: lilli<00632> (larval stage, recessive) PMID:8978055; lilli<00632> (recessive); lilli<00632> (recessive) PMID:10471706; 20 more
- Pten: Pten<1> (recessive) PMID:10617573; Pten<c494> (recessive) PMID:10556061; Pten<3> (recessive) PMID:10617573
- l(2)SH0473: l(2)SH0473<SH0473> (recessive)
- l(2)03788 (lethal (2) 03788): l(2)03788<03788> (recessive) PMID:10471706
- ft: ft<10> (recessive) PMID:1959133; ft<8> (recessive) PMID:2016052; ft<17> (recessive) PMID:1959133; 15 more
